Organism: Homo sapiens
Source: MSigDB 2026.2.Hs, Human Phenotype Ontology

Members (8):
CACNA1D, SLC12A3, SCNN1A, CLCNKB, SCNN1B, SCNN1G, CLCN2, KCNJ5

Set: HP_PRIMARY_HYPERALDOSTERONISM
Primary hyperaldosteronism. A form of hyperaldosteronism caused by a defect within the adrenal gland. [https://orcid.org/0000-0002-0538-4547]
Exact source: HP:0011736
